oocyte physiology variant WBPhenotype:0001424
Caenorhabditis elegans, WormEnrichr library Phenotypes WormBase 2018

Set type: genes associated with a phenotype

Genes (9):
- hlh-28 (BHLH domain-containing protein)
- wnk-1 (Serine/threonine-protein kinase WNK)
- col-48 (Nematode cuticle collagen N-terminal domain-containing protein)
- mpk-1 (Mitogen-activated protein kinase mpk-1)
- mek-2 (Dual specificity mitogen-activated protein kinase kinase mek-2)
- hlh-29 (BHLH domain-containing protein)
- Y54E10BL.1
- ego-4
- ego-5
